TGF-beta receptor signaling in EMT (epithelial to mesenchymal transition)
Homo sapiens, miEAA, miRPathDB Reactome mature

microRNAs (24):
- hsa-miR-2054
- hsa-miR-590-5p
- hsa-miR-6730-5p
- hsa-miR-106a-5p
- hsa-miR-202-5p
- hsa-miR-488-3p
- hsa-miR-653-5p
- hsa-miR-130b-3p
- hsa-miR-301b-3p
- hsa-miR-200c-3p
- hsa-miR-454-3p
- hsa-miR-6716-5p
- hsa-miR-185-5p
- hsa-miR-93-5p
- hsa-miR-4295
- hsa-miR-3666
- hsa-miR-17-5p
- hsa-miR-146a-5p
- hsa-miR-3678-3p
- hsa-miR-221-3p
- hsa-miR-301a-3p
- hsa-miR-140-5p
- hsa-miR-20a-5p
- hsa-miR-130a-3p
